# SMAD9 (SMAD family member 9)

Organism: Homo sapiens
Source: ChEA3 tissue library, upper GI
Content: genes co-expressed with the factor in samples of this tissue

Co-expressed genes (300):
AC018463.4, RP11-293G6__B.8, GS1-541M1.2, ZNRF2P1, CST8, RPS3AP33, RPL23AP12, AFG3L2P1, PP2D1, GRAP2, AC062022.1, HSP90AB6P, GPX1P2, CTD-2301A4.3, RFPL2, AC092610.12, LRRC66, PDZRN4, RASGEF1C, RP11-309P22.1, KANK2, ANTXR2, IRAG1, EPHA7, RPL5P15,
PCDH7, PLCL1, AC254952.1, DIP2C, MSTO1, GLT1D1, RHOBTB1, BTNL2, NEU1, RPL35P4, JADE1, UBE2E2, AC243734.1, TMEM252, HDAC1P2, TNS2, FAM124A, PRKAA2, ENAH, RP11-41L14.1, PDE3A, CALD1, FNIP2, CYS1, DPYSL2,
TMEM64, PGM5, TSHZ3, SYDE2, FRY, CPED1, PDZRN3, SLC19A4P, SYNPO2, PIK3R1, LPP, ZCCHC24, FABP5P2, ADARB1, RP11-270C12.3, NT5DC3, TMEM47, AC005086.2, CLEC3A, CACNA1H, PALLD, TBC1D9, SPRY4, ZSCAN32, PDE5A,
ANKS1B, SOD3, SURF2, MACIR, RP11-305M3.2, TMEM100, AP000361.2, KLHL38, EEF1GP8, PLN, CEBPD, NID1, TIMP3, HMCN1, RP11-106J23.1, ZNF671, TEX56P, DMD, FLNC, GABRA5, SORBS1, MCAM, PLSCR4, AGO3, DAAM2,
LHX5, RP11-140L24.3, ZBTB47, DIXDC1, TNS1, RNF150, PPP1R12B, AC013264.1, MFAP4, RGR, SVIL, PDE11A, CLMP, SCUBE3, PRUNE2, FNBP1, SNCG, ROR2, SLC8A1, ALDH1B1, TPM2, RP11-16E23.4, CELF2, LTBP1, ZNF415,
RP11-379F4.1, FLT3, CYBRD1, AIPL1, MAOA, PEAK1, CCDC102A, TLN1, HSPA12B, TRPV1, CHST7, ELOBP3, JPH2, ACVR2B, SSR2, ITPR1, RPL5P11, ESD, CDH13, ITGA7, SLC35F4, BRWD1, CASP9, MYH11, RASSF2,
MIA, CBX7, ZNF423, CNN1, RP11-405L18.4, KCND3, CHRDL1, GPRIN3, RGS6, LONRF2, ST7L, GCNT7, MTG1, DUSP26, RPL7AP34, CCDC69, RP11-572F4.1, TAGLN, ANXA6, CD248, NIBAN1, TRIM60P19, NFASC, C11orf96, TRAM2,
TGFBR3, ITGA8, SYCE1L, TMTC1, ATRNL1, MAP1LC3A, AQP7P3, SLC25A46, CDH11, SNX29P1, RP11-175P13.3, TSC22D3, CD302, AMELX, NRXN3, FGF18, NUMBL, GNG3, TSPYL3, GASK1A, ZNF106, HOXB5, MTURN, PCSK1N, ADCY5,
RPL29P25, RP11-15E1.6, RP5-1028K7.3, RPS2P24, MAGEH1, NDUFS8, NOVA1, S1PR3, FAM228A, ELN, STOM, CLDN11, FABP7P1, ATP5PBP5, CITED2, AFF3, RP11-438E8.2, PIPOX, RASGEF1B, CLTCL1, HCRTR1, TACC1, SIRPB1, FERMT2, SMIM9,
RASL12, C7, RPL5P14, AIG1, CALN1, UTP11, P2RX5-TAX1BP3, MYLK, SFRP5, RPS28, GXYLT1P3, SLC2A12, BHMT2, CFAP68, ITGA9, MAGED2, RPL4P6, PRMT9, BCRP3, SLC19A3, RBMS3, NCAM2, SCUBE1, EIF3F, SELENOP,
MGA, GEM, PRKAG1, PCDH9, TNRC6C, RP11-179D22.1, ATP5F1EP2, GUCY1B1, PECR, CTD-2651B20.2, BGLAP, MTRNR2L12, FGL2, TCF21, RP11-498D10.8, LIX1, PRELP, SLF2, ITGA1, USP27X, NKAIN3, C4BPB, FBXO32, SLC27A6, RASD2,
OR7E66P, GXYLT1P6, CREB3L2, HLA-DRB6, LIG4, GSTA11P, ZNF329, POGLUT2, SPA17P1, NNT, FLYWCH1P1, STIM2, MEX3B, OLFML3, LAMA4, SNRPCP17, KLHDC8A, TTC28, GEMIN8P3, RP11-114M1.3, RP1-66C13.4, ZEB2, APPBP2, ECSIT, RP11-541E12.1
